# FOXJ2

Organism: Homo sapiens
Source: miEAA, NPInter mature

microRNAs (44):
- hsa-miR-1291
- hsa-miR-17-3p
- hsa-miR-1912-3p
- hsa-miR-197-3p
- hsa-miR-1976
- hsa-miR-19a-3p
- hsa-miR-19b-1-5p
- hsa-miR-19b-2-5p
- hsa-miR-20a-3p
- hsa-miR-298
- hsa-miR-29a-3p
- hsa-miR-29b-2-5p
- hsa-miR-29c-3p
- hsa-miR-3065-3p
- hsa-miR-3130-3p
- hsa-miR-3146
- hsa-miR-323b-3p
- hsa-miR-33a-3p
- hsa-miR-340-3p
- hsa-miR-34a-3p
- hsa-miR-34b-3p
- hsa-miR-34c-3p
- hsa-miR-362-3p
- hsa-miR-4292
- hsa-miR-4328
- hsa-miR-449a
- hsa-miR-449b-3p
- hsa-miR-449c-3p
- hsa-miR-491-3p
- hsa-miR-499a-3p
- hsa-miR-501-3p
- hsa-miR-507
- hsa-miR-509-3-5p
- hsa-miR-509-3p
- hsa-miR-541-3p
- hsa-miR-544a
- hsa-miR-548n
- hsa-miR-557
- hsa-miR-599
- hsa-miR-647
- hsa-miR-7-2-3p
- hsa-miR-760
- hsa-miR-767-3p
- hsa-miR-92b-3p
